# THAP11

Organism: Mus musculus
Source: Enrichr library JASPAR PWM Mouse 2025
Set type: genes with a predicted binding motif of a transcription factor near the promoter
Resource: https://jaspar.elixir.no/

Genes (2500):
6430548M08Rik A4galt Aadacl4 Aadat Aagab Aak1 Aatf Abcc3 Abcc5 Abcd1 Abcf2 Abhd16a Abhd16b Abra Abt1 Acaa1a Acaa2 Acad11 Acad8 Acadvl Acbd6 Ccr9 Ackr4 Acly Acod1
Acot1 Acot12 Acox2 Acp2 Actmap Actn4 Acvr1c Acy1 Acyp2 Adam20 Adam28 Adam8 Adamts16 Adamtsl4 Adap1 Adat1 Adat3 Adck1 Adcy8 Adgra2 Adgrd1 Adgrl3 Adgrv1 Adh7 Ager
Agfg2 Ago1 Agpat2 Agxt Ahcy Ahsa1 Aifm3 Aipl1 Airim Ak1 Akap8 Akip1 Akirin1 Akr1b10 Aldh3b2 Aldh9a1 Alkal1 Alkbh1 Alkbh3 Alkbh6 ALPP Alyref Amer1 Amh Amigo3
Amn1 Anapc13 Anapc16 Ang Angptl1 Angptl6 Ankdd1b Ankef1 Ankk1 Ankmy1 Ankrd11 Ankrd13b Ankrd24 Ankrd37 Ankrd46 Ankrd6 Ankrd65 Anks6 Ano6 Anxa4 ANXA8L1 Anxa9 Aoc1 Dao Ap1s1 Ap2s1
Ap3m1 Ap4m1 Ap5m1 Apbb1 Apeh Aplp1 Apoa1 APOBEC3H Apof Apol7a Aqp4 Aqp6 Aqp9 Arb2a Areg Arel1 Arfgap3 Arhgap21 Arhgap42 Arhgap9 Arhgdig Arhgef10 Arhgef15 Arid4b Arid5b
Arl10 Arl14ep Arl2 Arl4d Arl5b Armc2 Armc7 Armh3 Arpc1a Arpc2 ARPC4-TTLL3 Arpp19 Arsa Arsk Artn Arv1 Asb11 Asb13 Asb15 Asb6 Ascc1 Ascl5 Asdurf Aspg Asphd1
Asxl1 Atad3a Atat1 Atf7ip Atg10 Atg16l1 Atg4a Atg7 Atmin Atosa Atp10b Atp12a Atp13a1 Atp13a3 Atp1b1 Atp2b3 Atp2b4 Atp5f1a Atp5f1e ATP5MGL Atp6v1f Atp8b4 Atpaf2 Atxn2 Auh
Aup1 Avpr1b Awat1 B3gat3 B3gnt4 B9d2 Babam1 Bacc1 Bace1 Bad Bag1 Barx2 Batf2 Bax Bbs9 Bcam Bcan Bcap31 Bcl10 Bcl11b Bcl2a1a Bco2 Bdp1 Becn1 Bend2
Bend6 Bend7 Best2 Bex2 Bex4 Bglap Bhmt Bicd2 Birc2 Birc5 Birc6 Blk Bloc1s3 Blzf1 Bmf Bmp10 Bmp7 Bmpr1b Boc Borcs6 Bpnt2 Brca1 Brcc3 Brd3 Brd8
Brdt Brip1 Brme1 Brsk1 Brwd3 Bsn Btbd18 Btbd3 Btbd6 Btbd8 Btg4 Btrc Bub1b Bub3 Bzw2 C1d C1galt1 C1qbp C1qtnf2 C1qtnf5 C1ra C1s1 C2cd2l C2cd3 C8b
Ca5b Cab39 Cabyr Cage1 Calcoco1 Calhm6 Calm3 Calr3 Caly Camk2a Caml Capn11 Capn15 Capn5 Capn9 Caprin2 Card10 Carmil1 Casp1 Castor1 Castor2 Catsper1 Catsperd Catspere1 Cbll1
Cbr4 Cby3 Cc2d1a Cc2d2b Ccdc127 Ccdc150 Ccdc174 Ccdc179 Ccdc191 Ccdc198 Ccdc25 Ccdc28b Ccdc59 Ccdc62 Ccdc73 Ccdc78 Ccdc87 Ccdc88b Ccdc90b Ccdc9b Ccer1 Ccin CCL21 Ccl27a Ccl3
Ccl8 Ccm2l Ccn4 Ccn5 Ccng1 Ccng2 Ccnh Ccnjl Ccp110 Ccpg1 Ccs Cct3 Cct8 CCT8L2 Cd101 Cd200 Cd200r1 Cd209a Cd209b Cd276 Cd2bp2 Cd300c Cd300lb Cd300lf Cd44
Cd7 Cd79a Cd79b Cdc20 Cdc25b Cdc25c Cdc26 Cdc34 Cdc42bpg Cdc42se2 Cdc5l Cdca3 Cdca7l Cdh19 Cdh6 Cdh8 Cdk2 Cdk2ap1 Cdk5 Cdk5rap1 Cdk5rap2 Cdkn2aip Cdr2l CDY2A CEACAM21
Cela3a Celf3 Celsr2 Cenpm Cenpn Cep19 Cep20 Cep290 Cep295nl Cep41 Cep57l1 Cep63 Cep97 Ces1g CES2 CES3 Ces5a Cetn3 Cfap119 Cfap144 Cfap20dc Cfap263 Cfap73 Cfap74 Cfap92
Cfap97 Chac2 Chchd4 Chct1 Chdh Chek2 Chi3l1 Chlsn Chmp1a Chmp2a Chmp5 Chrm1 Chrna10 Chrna4 Chuk Ciao1 Ciao3 Cidea Cilp2 Cimip2c Ciz1 Cks1b Clcn7 Clcnka Cldn25
Cldn3 CLDN34 Cldnd1 Clec10a Clec12b Clec2d CLEC4C Clec4f Clec4g Clpb Clpsl2 Clrn2 Clstn2 Cltrn Clvs2 Cmas Cmbl Cmpk2 Cmtm1 Cndp2 Cnfn Cnksr3 Cnmd Cnpy2 Cnpy3
Cnpy4 Cnrip1 Cntfr Cntn3 Cntn5 Coa4 Coasy Cog1 Coil Col17a1 Col1a1 Col20a1 Col26a1 Col5a2 Colec10 Colec11 Colec12 Commd6 Commd7 Cops2 Cops5 Cops7b Coq10a Coq7 CORO7-PAM16
Cox17 Cox6b2 Cox7b2 Cox8a Coxfa4l2 Cped1 Cplx4 Cpne2 Cpne8 Cpox Cpsf3 Cpt1b Cpt1c Cptp Cpvl Creb3l2 Creb3l4 Crebrf Cripto Crls1 Crocc2 Crtam Crtc2 Crx Cryba2
Crygc Crygn Cryzl1 Cs Csf2ra Csf2rb Csmd2 Csnk1d Csnk2a2 Cspp1 Csrnp2 Csrp1 CST9L Csta1 Cstb CTAG1B Ctcf Ctdsp1 Ctdspl Ctnna1 Ctr9 Ctsa Ctsc Cttn Cwc22
Cwc25 Cxcl3 Cxcr5 Cxxc1 Cxxc5 Cyb561 Cyb561d2 Cyb5r1 Cybrd1 Cyp1a1 Cyp1a2 Cyp27b1 CYP2F1 CYP2J2 Cyp2s1 CYP3A5 Cyp4b1 CYP4F12 CYP4F2 Cyp4v3 D130043K22Rik Dand5 Dbndd1 Dbnl Dcaf1
Dcaf10 Dcaf8 Dck Dclk1 Dcn Dcps Dctn2 Dcun1d1 Dcun1d2 Dcun1d5 Ddi1 Ddit4l Ddrgk1 Ddx10 Ddx11 Ddx24 Decr2 Dedd Dedd2 Defa6 DEFB103B DEFB105B DEFB116 DEFB131B DEFB136
DEFB4B Dennd1a Dennd1c Dennd2a Dennd2b Depdc1a Dera Derl3 Desi2 Dffa Dhx34 Dhx37 Diras2 Dixdc1 Dlx4 Dmap1 Dmtn Dnaaf3 Dnaaf4 DNAH7 Dnaja2 Dnajb1 Dnajc11 Dnajc14 Dnajc15
Dnajc17 Dnajc24 Dnajc27 Dnajc5b Dnase1l3 Dnlz Dnmt3a Dock2 Dock4 Dolpp1 Dpep2 Dph2 Dph6 Dph7 Dpm2 Dpp10 Dpp3 Dppa4 Dpy19l2 Dpy19l4 Dpys Dpysl2 Dqx1 Dram1 Drc11l
Drc12 Drc7 Dsc3 Dse Dsn1 Dspp Dstn Dtd1 Dtymk Duox2 Dusp12 Dusp19 Dusp9 Dydc1 Dync2h1 Dync2li1 DYNLT1 Dynlt4 Dyrk2 Dysf Dzank1 E2f8 Ear3 Ece1 Eci2
Ecm2 Edc3 Edem3 Ednra Eed Eef1akmt3 Efcab7 Efhb Efnb3 Ehmt2 Eif1ad Eif1ax Eif2b4 Eif2b5 EIF3CL Eif4a3 Eif4ebp1 Eif4ebp3 Ell3 Elmo1 Emb Emc10 Emcn Eme2 Eml1
Eml3 Eml6 Emp1 Enam Eno4 Enox2 Enpep Enpp5 Enpp7 Entpd4 Entr1 Entrep2 Eny2 EOLA2 Epas1 Epha1 Epha10 Epha8 Ephx3 Eppk1 Eps8 Epx Eqtn Erbin Erc2
Ercc6l Erfl Erich1 Erich5 Erlin1 Erp44 Esf1 Esyt2 Ethe1 Eva1b Evpl Exo5 Exoc3l Exosc2 Exosc4 Ext2 Extl3 Fabp6 Fahd2a Fam110a Fam111a Fam114a1 Fam120c Fam135a Fam13b
Fam151b Fam161a Fam169a Fam171b Fam181a Fam234b Fam3d FAM47E-STBD1 Fam53c FAM90A19 FAM9B Fanca Fancd2os Farsa Fbl Fbln2 Fbxo32 Fbxo34 Fbxo36 Fbxo4 Fbxo42 Fbxo46 Fbxw20 Fcf1 Fchsd1
Fcna Fdps Fem1c Fer Fer1l5 Fermt3 Fgd3 Fgf13 Fgf22 Fgf23 Flg Fig4 Fign Firrm Flcn Flt3 Fmnl2 Fmnl3 Fndc8 Folh1 Foxa1 Foxa3 Foxr2 Fpgt Fpr2
Frat1 FRG2C Fscn1 Fscn3 Fstl3 Ftcd Ftsj1 Fuom Fxr1 Fxr2 Fxyd1 Fxyd2 Fxyd4 Fyco1 Fzr1 G6pc2 Gabarapl2 Gabpb1 Gabpb2 Gabra4 Gabrb1 Gabre Gabrg1 Gal3st3 Galk2
Galntl6 Galp Ganc Garem1 Garin1b Garin5a Garin5b Gata4 Gatad1 Gc Gbp2 Gbp6 Gchfr Gcnt1 Gdap1 Gdap1l1 Gemin7 Get3 Ggact Ggh Ggnbp2 Ggps1 Ggt5 Ggt6 Ghsr
Gimap1 Gin1 Gins2 Gins4 Gja10 Gjc2 Gkn1 Glod5 Glrx Glt8d2 Cycs Gmppa Gnai1 Gnai2 Gnb2 Gng10 Gnptab Golga3 Golm1 Golt1a Gorasp2 Gosr1 Gp9 Gpam Gpat2
Gpatch2 Gpatch3 Gpbp1 Gpbp1l1 Gpd1l Gper1 Gphn Gpkow Gpn1 Gpr108 Gpr119 Gpr137b Gpr142 Gpr152 Gpr161 Gpr19 Gpr21 Gpr34 Gpr55 Gpr61 Gpr83 Gprc5c Gprin2 Gps2 Gpt2
Grb2 Grhpr Grik1 Grik5 Grin2d Grina Grk3 Grk4 Gsdma Gsdmc Gspt1 Gstm1 Gstm2 Gstp1 Gtf2h5 Gtpbp2 Gtse1 Gucd1 Guk1 Gusb Gxylt1 Gys1 Gzmb H13 H2ab2
H2ac4 H2al3 H2ap H2bc13 H4C15 Hace1 Hamp Hand2 Hao2 Haus1 Haus6 Haus7 Havcr1 HBA2 Hbq1a HCAR3 Hcfc1r1 Hdac1 Hdac7 Hdac8 Hdhd2 Heatr4 Hebp1 Heca Herc2
Hes3 Hey1 Hgfac Hhipl1 Hhla1 Hif1an Hikeshi Hilpda Hip1 Hivep3 Hmbox1 Hmcn1 Hmg20a Hmmr Hnf1a Hnrnpc Hnrnpr Homez Hoxa1 Hoxb2 Hoxc10 Hoxc13 Hoxc5 Hoxd12 Hp1bp3
Hr Hrk Hrnr Hs3st4 Hsd17b6 Hsd3b1 Hsf2bp Hsh2d Hspa13 Hspa9 Hspe1 Htatsf1 Htr1f Htr2b Htr3a Htr4 Htra1 Hykk Iah1 Id1 Idua Ier2 Ifi211 Ifit1bl2 Ifitm10
Ifna7 Ifnar2 Ifnb1 Ifngr2 Ifnk Ifnl2 Ifrd2 Ift52 Ift80 Igdcc4 Igf2bp3 Igfbp6 Igsf10 Ikzf2 Ikzf3 Ikzf4 Il10rb Il11ra1 Il13ra1 Il17f Il17rb Il18 Il18bp Il22ra2 Il23a
Il24 Il25 Il27 Il2rb Il34 Il36b Il36g Ildr1 Impdh1 Inafm2 Inava Ing3 Inhbe Inhca Inka1 Ino80d Ino80e Inpp5j Inppl1 Ints4 Ints9 Invs Ip6k3 Ipcef1 Ipmk
Ipo4 Ipp Ippk Iqank1 Iqcf5 Iqcg Iqgap2 Irf2bp1 Irgm1 Irx2 Isg20 Isg20l2 ISOC2 Itga10 Itgal Itgb5 Itih5 Itih6 Itm2c Itprid1 Itpripl1 Izumo1r Izumo3 Jcad Jkamp
Josd2 Jph2 Jph3 Jtb Kansl1 Kat14 Kazald1 Kbtbd7 Kcnf1 Kcnh8 Kcnip3 Kcnj11 Kcnj2 Kcnj4 Kcnj9 Kcnk10 Kcnn4 Kcnt1 Kctd14 Kctd17 Kctd20 Kctd21 Kctd5 Kdelr1 Kdm3a
Kdm3b Kdm4a Kdm8 Kera Kif18a Kif18b Kif20a Kif20b Kif5c Kifc1 Kirrel3 Klc3 Klf12 Klf17 Klhdc3 Klhdc7b Klhl12 Klhl17 Klhl20 Klhl24 Klhl28 Klhl34 Klhl41 Klk1 Klk12
Klk6 Klk8 Klrb1 Klrc1 Klrk1 Kmt2b Kng1 Knl1 Kpna7 Kprp KRABD1 Kremen2 Krt1 Krt16 Krt17 Krt2 Krt5 KRT6C KRTAP10-11 Krtap11-1 KRTAP13-2 KRTAP13-3 Krtap15-1 Krtap27-1 Krtap29-1
Krtap3-3 Krtap4-1 KRTAP4-12 KRTAP4-3 KRTAP4-5 KRTAP5-11 Krtap5-2 Kyat3 Lama4 Lamc3 Lars1 Lats2 Lax1 Lca5 Lce1m Lclat1 Lcmt2 Ldhd Letm1 Lgals12 Lgals3 Lgals3bp Lgalsl Lhx8 LILRB5
Limk2 Lin9 Llgl1 Lmod1 Lmtk3 LOC107987479 LOC112694756 LOC124905743 Loxhd1 Lpar6 Lpl Lrfn4 Lrig1 Lrp12 Lrpprc Lrrc23 Lrrc3b Lrrc63 Lrrc74a Lrrc75a Lrrc75b Lrrfip1 Lrriq3 Lsm8 Lsp1
Ltbp1 Ltn1 Ly6g6c Ly6g6f Ly6l LY6S Ly86 Lyn Lypd2 Lyrm2 Lysmd1 Lysmd4 LYZL2 Lztr1 M6pr Mab21l3 Madcam1 Magea10 Mageb6-ps Maged2 Magi2 Magohb Magt1 Maip1 Man1a
Manea Manf Mansc4 Map10 Map1lc3a Map3k11 Mapda Mapk1ip1l Mapk7 Mapre2 Marchf1 Marcks Masp2 Mat2b Mbd5 Mbip Lpcat4 Mbtps2 Mc3r Mccc2 Mcf2 Mcm10 Mcm7 Mcts1 Mdga1
Mdh1 Med10 Med22 Med28 Meiosin Meis1 Men1 Mesp2 Metap2 Mettl1 Mettl14 Mettl15 Mettl18 Mettl25 Mettl25b Mettl27 Mettl4 Mfap3l Mgmt Mical2 Micall2 Micos13 Mideas Mier3 Mitf
Mlc1 Mlkl Mlxipl Mmab Mmachc Mmp12 Mmp13 Mmp14 Mmp27 Mob1a Mob1b Mog MORC2 Morf4l2 Mosmo Mpc1l Mpg Mphosph6 Mpig6b Mpp2 Mpp3 Mpp4 Mpz Mpzl1 Mreg
Mrgbp Mrgprx1 Mrpl11 Mrpl13 Mrpl18 Mrpl24 Mrpl33 Mrpl34 Mrpl38 Mrpl4 Mrpl40 Mrpl42 Mrpl52 Mrpl57 Mrps2 Mrps21 Mrps34 Mrps35 Mms19 Ms4a18 Ms4a3 MS4A6A Ms4a7 Msantd5 Msl1
Mtbp Mtch1 Mterf3 Mtg1 Mthfd2 Mtmr10 Mtmr4 Mtmr6 Mtnr1a Mtrr Muc13 Mus81 Mustn1 Mutyh Mvd Mvp Mx1 Mybph Mycbpap Mycn Myct1 Myd88 Myef2 Myf6 Myh3
Myh7b Myh9 Mylk3 Myo1e Myom1 Naa80 Naaa Naalad2 Naf1 Nalf1 Nanos3 Nans Naprt Nat8 Nbr1 Ncam1 Ncan Ncapg Ncbp3 Ncf2 Ncoa3 Ncoa4 Ndc1 Ndufa1 Ndufa3
Ndufa8 Ndufab1 Ndufaf1 Ndufaf5 Ndufb1 Ndufb11 Ndufb6 Ndufb7 Ndufs5 Ndufv2 Necab1 Nedd8 Neil3 Nek1 Nek9 Nelfe Nenf Nfat5 Nfe2l1 Nrf1 Nfe2l2 Nfx1 Nfxl1 Ngef Nhlrc4 Nhsl3
Nicol1 Nif3l1 Nifk Nipbl Nipsnap2 Nkiras1 Nkiras2 Nkx2-2 Nkx2-6 Nlk Nlrc3 Nlrp2 Nlrp3 Nlrp4e Nlrp5 Nlrp6 Nlrp9b Nme6 Nme7 Nmrk2 Nmur1 Noc3l Nodal Nol6 Nop14
Nop58 Notch3 Npas3 Npl Npm3 Npr2 Nprl2 Nps Npy1r NPY4R2 Nr1h2 Nr1h3 Nr1i3 Nr2c1 Nr2c2ap Nrarp Nrde2 Nrgn Nrm Nrsn1 Nsmce2 Nsun5 Ntn5 Nubp2 Nudc
Nudt13 Nup107 Nup160 Nup210l Nup214 Nup50 Nutf2 Nutm1 Oas1b Ocrl Odf2l Oip5 Olfml1 Onecut3 Oosp1 Or10a3 Or10ad1 OR10AG1 Or10c1 Or10g9 OR10H2 OR10H3 Or10q1 Or11h4 Or11h7
Or13a1 OR14A2 OR14C36 Or14j1 OR1A2 Or1q1 OR2A1 OR2A4 Or2ag2 OR2AK2 OR2AP1 Or2d2 Or2d3 Or2h1 Or2l13 OR2T5 OR2T8 Or2y1 Or3a1 OR4A16 Or4b1 Or4c11 Or4c15 OR4C16 OR4C45
OR4C46 Or4d1 Or4d2 Or4d6 Or4e1 Or4f17 Or4k1 Or4k15 Or4s2 OR4X2 Or51f1 Or51g2 Or51q1 OR51V1 Or52a5 Or52b4 OR52I1 Or52n2 Or52r1 Or56a4 Or56b2 OR56B4 OR5A2 OR5AC2 Or5al1
Or5an1 Or5b3 OR5BS1 Or5d3 OR5F1 OR5H15 Or5k3 OR5K4 Or5m3 OR5P2 OR5T2 OR5T3 Or6b3 Or6c1 Or6c76 Or6y1 OR7A17 OR7E24 OR7G1 OR7G2 Or8b12 Or8b3 OR8G5 OR8H3 Or8k3
OR8K5 OR9G9 Or9i1 Orai2 Orm2 Os9 Osbpl2 Osbpl9 Osgin2 Ostc Otulinl Otx1 Pa2g4 Pacc1 Pacrg Padi2 Padi3 Pafah2 Pagr1a Pam16 Pamr1 Pank3 Pappa2 Pard3 Pard3b
Parvb Pcbd1 Pcdh10 Pcdh7 Pcdha4 Pcdha9 Pcdhac2 Pcdhb16 Pcdhb4 Pcdhb5 Pcdhgb7 Pcdhgc5 Pcgf6 Pcnx3 Pcp2 Pcsk4 Pcsk5 Pctp Pcyox1 Pcyt1a Pdcd10 Pdcd4 Pdcd5 Pdcl2 Pde4c
Pde4dip Pdia4 Pdilt Pdlim2 Pdpk1 Pdzd2 Pear1 Peds1 Pemt Per1 Percc1 Pet117 Pex14 Pex26 Pex39 Pfas Pfdn1 Pfdn6 Pfkfb4 Pgap1 Pgc Pglyrp1 Pgpep1 Pgrmc2 Phactr3
Phactr4 Phax Phf11 Phf23 Phf8 Phgdh Phka1 Phpt1 Phyh Pi4ka Pid1 Pidd1 Pierce2 Pigo Pigq Pigu Pigx Pik3cb Pik3ip1 Pim2 Pimreg Pip4p1 Pkd1l1 Pkmyt1 Pkn1
Pla2g1b Pla2g2c Pla2g5 Plcl1 Pld3 Pld4 Pld6 Plec Plekhb2 Plekhd1 Plekhm2 Plekho1 Plpp6 Plppr3 Pmaip1 Pmel Pmpca Pmpcb Pnkd Pnldc1 Pnlip Pnma1 PNMA6F Pnpla7 Pnpla8
Pofut2 Poglut1 Pole4 Polm Polr1b Polr1h Polr2d POLR2J3 Polr2m Polr3f Pon1 Pot1a Potefam1 Pou3f1 Pou6f2 Pp2d1 Ppa1 Ppfia3 Ppid Ppil3 Ppil6 Ppip5k2 Ppm1b Ppme1 Ppp1cb
Ppp1r11 Ppp1r16a Ppp1r37 Ppp2ca Ppp3ca Ppp4r3b Ppp6r3 PRAMEF7 Prcc Prdm12 Prdm14 Prdm8 Prdx2 Prdx5 Prelid2 Prickle3 Prim1 Primpol Prkab1 Prkag1 Prkci Prkcsh Prkcz Prkd2 Prkn
Prl Prm2 Prm3 Prmt5 Proca1 Prorp Proz Prpf31 Prpf38b Prpf4 Prps1l1 Prps2 Prr11 Prr18 PRR23B Prr5l Prss2 Prss50 Prss51 Prss53 Prss55 Prss56 Prss57 Psd3 Psen1
Psma4 Psma7 Psmb10 Psmd1 Psmd14 Psmd3 Ptbp2 Ptch2 Ptdss1 Ptdss2 Tep1 Ptges2 Ptges3 Ptgs1 Ptk2b Ptk6 Ptpdc1 Ptpn1 Ptpn14 Ptpn3 Ptpre Ptprh Ptprn Ptprn2 Pts
Pttg1 Ptx3 Pum3 PWWP4 Pxdn Pxmp2 Pxt1 Pygm Pzp2 Qprt Qrsl1 R3hdm1 Rab11fip4 Rab33b Rab3b Rab43 Rab44 Rab6b Rab8b Rabep2 Rabepk Rabggtb Rad17 Radx RAET1G
Ralb Ralgapa1 Ramac Ranbp10 Ranbp3l Rapgef2 Rasgrp4 Rassf9 Raver1 Rbbp9 Rbfox2 Rbm12b1 Rbm22 Rbm25 Rbm28 Rbm4 Rbm45 RBMY1D Rbpj Rbpms Rcc1 Rcc1l Rccd1 Rcn3 Rcor2
Rdh11 Rdh16 Recql5 REG1B Rgl3 Rgn Rgs11 Rgs4 Rgs9bp RHOXF1 Ric3 Ric8b Rimklb Rin2 Rin3 Riok1 Ripk3 Ripk4 Ripor2 Rmdn1 Rnase1 Rnase10 Rnase12 Rnaseh1 Rnaseh2a
Rnaseh2c RNASET2 RNF113A Rnf121 Rnf168 Rnf215 Rnf220 Rnf38 Snurf Rnf40 Rnf43 Rnf7 Romo1 Rora Rp1l1 Rpe65 Rph3al Rpl14 Rpl15 Rpl18a Rpl23a Rpl28 Rpl29 Rpl35 Rpl36
Rpl36al Rpl38 Rpl3l Rpl7a Rpp25 Rpp30 Rprm Rps13 Rps23 Rps27a Rps6kb2 Rpusd4 Rrm1 Rrp1b Rrs1 Rsbn1l Rskr Rsph9 Rtf1 Rtn2 Rubcnl Rundc3a Runx3 Rwdd3 Rxfp1
Rxfp4 Ryr2 S100a2 S100a9 S100z S1pr4 S1pr5 Sack1b Sacs Sae1 Samd14 Samd4 Samd9l Samhd1 Sap18 Sap30 Sap30bp Sap30l Sapcd1 Sar1a Sars1 Sav1 Saxo1 Saxo5 Sbk2
Scaf1 Scgb3a1 Scimp Scn10a Scn4a Scn7a Scrib Scube3 Scyl1 Sdc2 Sdccag8 Sdha Sdhb Sdr9c7 Sec11c Sec14l3 Sec14l4 Sec22a Sec61g Sectm1b Sele Selenok Selenow Sema3b Sema4b
Sema6a Senp1 Senp2 Senp7 Sephs2 Sepsecs Serac1 SERPINA1 Serpina12 SERPINA3 SERPINB1 SERPINB3 Serpinb6a Serpinb8 Serpinb9 Serpine3 Serpinf1 Serping1 Serpini1 Sesn1 Sestd1 Setd2 Setd6 Sez6l2 Sf3a3
Sf3b1 Sap130 Sfr1 Sft2d1 Sfxn2 Sgk1 SGO2 Sh2d1b1 Sh2d2a Sh2d3c Sh2d4a Sh2d4b Sh3d19 Shc1 Shc3 Shisal2b Shld1 Shld3 Shmt2 Siae Sidt1 Siglec1 Sin3a Sir2l1 Sirpb1a
Sirt1 Sirt2 Sirt4 Sirt6 Six6 Ska3 Skic2 Skic3 Slc11a2 Slc14a1 Slc22a16 Slc22a17 Slc22a6 Slc22a7 SLC22A9 Slc23a1 Slc25a12 Slc25a14 Gda Slc25a2 Slc25a26 Slc25a34 SLC25A52 Slc26a6 Slc27a4
Slc28a2 Slc2a10 Slc2a2 Slc2a5 Slc30a2 Slc34a3 Slc35b4 Slc35c1 Slc35e4 Slc35f1 Slc35f5 Slc35f6 Slc35g1 Slc35h1 Slc37a1 Slc37a2 Slc38a1 Sat2 Slc38a6 Slc39a10 Slc45a1 Slc4a2 Slc5a12 Slc60a1 SLC60A2
Slc66a1 Slc67a2 Slc6a19 Slc6a20b Slc6a4 Slc71a2 Slc7a1 Slc7a4 Slc7a7 Slc7a8 Slc7a9 Slc9d1 SLCO1A2 SLCO1B1 SLFN11 SLFN12L Slirp Slit3 Slpi SLX1A Smad3 Smarcal1 Smarcc1 Smc4 Smg6
Smim1 Smim17 Smim26 Smim29 Smim35 Smim40 Smim44 Smlr1 Smoc1 Smpd2 Smpd3 Smpx Smyd3 Snap25 Snap29 Sncg Snrpa Snrpb2 Snrpc Snrpd2 Snrpd3 Snta1 Sntb2 Snx17 Snx21
Snx25 Snx27 Soat2 Socs6 Sorcs1 Sp6 Sp8 Spag1 Spag16 Spag6 Spag8 Spata17 Spata18 Spata24 SPATA31F1 Spata31h1 Spata6 Spdl1 Sphkap SPIN2B Spin4 Spink13 Spink14 Spink4 Spink8
SPINK9 Spint2 Spint4 Spns1 Spocd1 Spop Sppl2a Spry1 Spryd4 Sptbn2 Sptssa Sqor Srarp Srgap2 Srp54a Srp68 Srp9 Srr Srsf1 Ssh3 Ssmem1 SSX4B ST20-MTHFS St3gal2 St8sia2
Stard4 Stat1 Stat2 Stat3 Stau1 Stk32a Stk38l Stk39 Stk4 Stmnd1 Stmp1 Stra6 Strip2 Strit1 Strn Stx1b Stx4a Stx7 Sucla2 Sufu SULT1C4 Sult2a1 Sun2 Sun5 SUPT20HL2
Susd1 Sv2b Svip Svs3a Sycp2 Sycp3 Sympk Syn3 Syt1 Syt13 Sytl1 Sytl4 Tac2 Tac4 Tacr1 Tada3 Taf1a Taf5l Taf6 Taf9 Taf9b Tamalin Tapbpl Tas1r1 TAS2R10
TAS2R13 Tas2r138 TAS2R14 Tas2r146-ps1 Tasp1 Tbc1d22a Tbc1d23 Tbc1d25 Tbc1d31 Tbc1d8 Tbcel Tbl2 Tbx6 Tcea3 Tcf20 Tcf7l2 TCL1B Tdrd5 Tead2 Tead4 Tecr Teddm1a Tekt4 Polk Terf1
Tes Tesc Tet3 Tex12 Tex13d Tex44 Tfcp2 Tfeb Tfip11 Tfpi Tfpi2 Tfpt Tgds Tgfb1 Thbd Them4 Thg1l Thoc3 Thoc6 Thrap3 Thsd8 Thtpa Thyn1 Tia1 Tial1
Ticrr Timm13 Timm21 Timm22 Timm29 Timm8a1 Tinagl1 Tirap Tjap1 Tlcd4 Tle2 Tle6 Tln1 Tlr4 Tm4sf4 Tmed6 Tmem11 Tmem114 Tmem115 Tmem123 Tmem132a Tmem14a Tmem150b Tmem161a Tmem167
Tmem209 Tmem212 Tmem213 Tmem232 Tmem238l Tmem245 Tmem258 Tmem26 Tmem260 Tmem270 Tmem278 Tmem38b Tmem43 Tmem52 Tmem52b Tmem59 Tmem62 Tmem63a Tmem86b Tmem87a Tmem87b Tmem95 Tmod2 Tmprss2 Tmprss9
Tmsb10 TMSB4Y Tmt1a Tmtc3 Tmtc4 Tnfaip3 Tnfaip8 TNFAIP8L2-SCNM1 Tnfsf18 Tnik Tnip2 Tnks Tnks2 Tnp2 Tob2 Toe1 Togaram1 Tomm70a Top2a Tox4 TP53TG5 Tpd52 Tpd52l2 Tpo Tra2a
Traf3ip3 Traf7 Traip Tram1 Trappc4 Trappc6a Treml2 Trib1 Trim14 Trim32 Trim36 Trim45 Trim5 Trim58 TRIM6-TRIM34 Trim65 Trim67 Trim69 Trmt10b Trmt112 Trmt5 Trnau1ap Troap Trp53inp1 Trp53inp2
Trp53rkb Trpc5 Trpm2 Trpm3 Trub1 Trub2 Tsacc Tsen34 Tsnaxip1 Tspan2 Tspan6 Tspan9 Tsr2 Tssc4 Ttbk2 Ttc13 Ttc29 Ttc38 Ttc39a Ttc7b Ttc9c Ttf1 Ttll1 Ttll13 Ttyh1
Tuba8 Tubal3 Tubb4b Tubg2 Tubgcp5 Tufm Tulp2 Twnk Txlnb Txndc15 Tyrp1 Tyw3 Tyw5 Uba5 Ubald1 Ube2g1 Ube2v2 Ubl4a Uchl1 Uchl3 Ucp1 UGT1A3 Ugt1a6a Ugt2a2 Ulk1
Unc93a Unc93b1 Unk Upf2 Upf3b Upk1a Uqcc3 Uqcc5 Uqcrc1 Uqcrq Urb2 Usp2 Usp22 Usp25 Usp32 Usp35 Usp36 Usp39 Usp48 Usp5 Utp11 Utp20 Uxt Vamp4 Vat1
Vdac2 Vdr Vgll3 Vipas39 VN1R4 VN1R5 Vpreb1a Vps37b Vps37d Vrk1 Vrtn Vstm2l Vsx1 Vwce Washc3 Washc5 Wbp1 Wdpcp Wdr11 Wdr19 Wdr20 Wdr5b Wdr62 Wdr90 Wdtc1
Wfdc12 Wfdc2 Wfikkn2 Wnt2 Wrap53 Wrn Wrnip1 Wtap Xk XNDC1N Xpnpep1 Xrcc4 Xylb Yap1 Yars2 Ybx3 Yif1a Yipf2 Yju2b Ypel1 Ywhaz Zbtb12 Zbtb14 Zbtb32 Zbtb42
Zbtb45 Zbtb8b Zbtb9 Zc3h18 Zc3hc1 Zcchc12 Zfand2a Zfp1 Zfp14 Zfp146 Zfp185 Zfp212 Zfp24 Zfp277 Zfp28 Zfp296 Zfp3 Zfp322a Zfp354c Zfp474 Zfp518a Zfp575 Zfp580 Zfp62 Zfp692
Zfp768 Zfp771 Zfp775 Zfp787 Zfp804a Zfp879 Zfr Zfyve1 Zfyve26 Zglp1 Zkscan2 Zkscan4 Zmat4 Zmym2 Zmynd8 ZNF121 ZNF169 ZNF233 ZNF25 ZNF274 ZNF286A ZNF317 ZNF34 ZNF383 ZNF395
ZNF429 ZNF44 ZNF45 ZNF454 ZNF510 ZNF561 ZNF566 ZNF724 ZNF747 ZNF780A ZNF845 ZNF853 ZNF892 Zp2 Zranb3 Zscan10 Zscan20 Zscan22 Zswim8 Zswim9 Zup1 Zyg11b Zzz3
